Set: Pax6 (human)
Species: Homo sapiens
Database: Enrichr library TRANSFAC and JASPAR PWMs
Set type: genes with a predicted binding motif of a transcription factor near the promoter
Resource: http://jaspar.genereg.net/html/DOWNLOAD/

Genes (168):
ACBD7, ACTN4, ADAP1, ANO6, ARGFX, ARHGEF15, ARL9, ATP6V1C2, ATP6V1G2-DDX39B, AXDND1, BANP, BAZ1B, BIVM-ERCC5, BRD2, C17orf78, C19orf38, C1GALT1C1, C1QTNF5, C6orf132, CAAP1, CCDC43, CD36, CELF1, COPS4, COPZ1,
CORO1A, COX5A, CXXC1, CYP21A2, DDX27, DDX39B, DHTKD1, DNASE2, DPPA2, EHMT2, EIF2D, EIF4G3, EPCAM, EXOSC1, EYA3, EZR, FAM234A, FCGR1BP, FCN3, FLOT1, GCDH, GNL1, GPHRB, GPSM2, GRAP2,
GSTO2, GTPBP6, H1-3, HAT1, HCG26, HCP5, HCRT, HEXD, HFE, HIPK4, HLA-E, HMBS, HYAL1, ITGA5, ITGB1, ITLN1, ITLN2, KANSL2, KLF17, LINC00685, LOC401242, LOC401387, LRP4, LSM2, LTBP2,
LXN, MAGOH, MED8, MED9, MFRP, MIEN1, MILR1, MIR3648-1, MIR3687, MLST8, MRPS18A, MTRF1, MTX1, NBPF14, NCOA3, NCR3, NEU1, NOL12, NUP160, OGDH, PABIR3, PADI3, PALM2AKAP2, PAPOLB, PDE12,
PIK3R2, PIMREG, PIP4P2, PKIG, PLOD1, POMT1, PRMT3, PRRC2A, PRRX2, PTX3, RANGRF, RC3H1, REXO1L1P, REXO1L2P, RFLNB, RGS10, RNF39, RRP12, SCGB2A2, SCML2, SGPP1, SIGLEC14, SLC25A26, SLC30A5, SLC5A6,
SLC61A1, SMARCA4, SMG6, SMNDC1, SMPDL3B, ST6GALNAC6, SULT1A1, SULT1A2, SULT2B1, SWAP70, TCF19, TEX11, TFAP4, TFCP2, TIRAP, TMBIM4, TNF, TNXB, TPD52L2, TPRKB, TRAPPC6B, TRIM26, TRIM37, TRIM40, TTC19,
UNC45A, USP48, VARS1, VHLL, WASHC2A, WDR24, XYLB, ZBTB3, ZCCHC10, ZFHX2, ZFP57, ZNF398, ZNF410, ZNF44, ZNF506, ZNF517, ZNF529, ZNF611
